Organism: Homo sapiens
Source: Gene Ontology annotations
Aspect: biological process
Evidence codes: IEA electronic annotation; ISS sequence or structural similarity

Genes annotated directly (1):
- SLC2A5 (solute carrier family 2 member 5): involved in, ISS; IEA

Further genes annotated to more specific terms (39):
ACE, ACE2, ADRA1A, ADRB1, ADRB2, ADRB3, AGT, AGTR1, AGTR2, ANPEP, ATP6AP2, CARTPT, CMA1, CORIN, CPA3, CTSG, CTSZ, CYBA, CYP11B2, ECE1, EDN1, EDN2, EDN3, EDNRB, ENPEP,
HSD11B2, MME, MRGPRD, NOS3, PCSK5, PIEZO2, PRCP, PREP, RASL10B, REN, SERPINF2, SOD2, TACR1, TPM1

GO term: regulation of systemic arterial blood pressure mediated by a chemical signal
The regulation of blood pressure mediated by biochemical signaling: hormonal, autocrine or paracrine.
Identifier: GO:0003044
Synonyms: blood pressure regulation mediated by a chemical signal
Parent terms: is a regulation of systemic arterial blood pressure
Child terms with annotated genes: regulation of systemic arterial blood pressure by hormone (32); regulation of systemic arterial blood pressure by norepinephrine-epinephrine (5); regulation of systemic arterial blood pressure by neurotransmitter (2)
